Organism: Homo sapiens
Source: singleCellBase
Tissue: Kidney

Markers, PMID 31604275 (3):
CPA3, GATA2, KIT

Markers, PMID 32754283 (7):
CPA3, CTSG, HPGDS, MS4A2, TPSB2, TPSAB1, HDC

Markers, PMID 32754283 (1):
- TPSB2 (tryptase beta 2)

Cell type: Mast cells, Kidney
Subtypes: Mast cell
Papers: Spatiotemporal immune zonation of the Human kidney | Single-cell analysis reveals immune landscape in kidneys of patients with chronic transplant rejection
